Organism: Homo sapiens
Source: miEAA, NPInter mature

microRNAs (2):
- hsa-miR-142-3p
- hsa-miR-16-1-3p

microRNA set: KCNS2
